primary ovarian insufficiency 19
Xenopus tropicalis, Alliance of Genome Resources disease annotations

A primary ovarian insufficiency characterized by irregular menses that cease in the third decade of life that has material basis in homozygous or compound heterozygous mutation in the HSF2BP gene on chromosome 21q22.

Identifier: DOID:0112278
Synonyms: POF19; POI19; premature ovarian failure 19
Parent terms: is a autosomal recessive disease; is a primary ovarian insufficiency
Evidence codes: IEA electronic annotation

Associated genes (1):
- hsf2bp (heat shock transcription factor 2 binding protein): implicated via orthology, IEA based on HSF2BP (Hsa), Hsf2bp (Mmu)
